ZNF721 (zinc finger protein 721)
Homo sapiens, ChEA3 tissue library, ovary

Content: genes co-expressed with the factor in samples of this tissue

Co-expressed genes (300):
TTC3P1, ETAA1, EFCAB7, SAMD9, ZBTB41, ZNF107, SAMTOR, ZNF33A, TP53BP1, ZNF680, SYDE2, AKAP9, ANKIB1, MORC3, AIMP1P1, PRP4K, ZNF800, PPP1R9A, N4BP2, ARB2A, AFTPH, EXOC1, ARHGAP5, DPH6, KIAA0232,
SCAF11, VCPIP1, TMEM128, ARID4A, ZNF600, ZNF138, NR1D2, PHIP, EIF2AK2, RP11-407P15.1, ZNF782, RBM12B, GPBP1, ZFP62, ZNF518A, TRBV12-2, HAUS3, SYF2, IFT74, CDC42P5, TPM4P1, ZNF254, KRIT1, GTF2I, LMBRD1,
PREPL, CLOCK, SH3YL1, AC133551.1, MTND1P16, CAPS2, TRIP11, RPS18P13, FRG1DP, ZMYM4, TTC17, ZNF252P, ZNF644, CFAP144P1, WDR48, SHLD2P3, NIPBL, ZFX, CTSE, RPL5P16, TSEN15P2, ADD3, RP11-705C15.2, SMIM35, KLHL28,
RPS3AP34, RP11-345I18.4, RSU1P3, RP11-383F6.1, PATJ, RP6-22P16.1, RP4-673D20.6, AP003385.2, POU5F1B, ACTRT2, SETP10, ARPC3P1, MTERF1, RIF1, OXR1, MYO5C, ZNF564, ATOSA, STXBP3, RP11-553L6.3, ZNF700, TMEM260, PUDPP3, CHCHD3P2, RO60,
TP53TG3F, HNRNPA3P3, GS1-383H3.6, UBE3A, RP11-118D22.3, ZNF480, MARK2P17, MOB1A, SEPTIN7P3, AC073052.1, CTC-534B23.1, SUCO, ZNF121, GPATCH2, ARID4B, MTCO1P14, CARF, PTEN, DENND11, PRG2, HNRNPA1P61, HMGB3P26, RNPC3, MKLN1, TDRD6,
ZNF140, SOCS5P5, SOS2, TUBB8, SUDS3, SIX4, GDAP2, RPS15AP18, ZNF518B, PDIK1L, KMT5B, CTDSPL2, SLC30A9, RP11-263K4.1, SLC30A6, AK4P6, CIMIP5, RBPJ, ADNP, OR56A1, PPM1A, LONRF2, SHOC2, ZNF117, TNFRSF17,
SPDYE18, SLX4IP, SYNJ2BP, ZNF836, UBXN2B, SRPK2, ZNF33B, RP11-568G20.2, RPL23AP91, ZNF765, ARID2, BMPR1B, ZMYM2, CAPN7, IFI44L, SP3, NAALADL2, THUMPD1, NIP7P3, GPBP1L1, ZNF148, SF3B1, PIK3CA, OR2A14, PMS1,
MAP9, RSBN1, EPC1, PDS5A, ZNF37A, NDUFB4P9, ESRP1, MEAF6, IQCC, ZNF770, PTGR2, RP11-707M1.7, ZNF146, ZNF510, ZNF678, RP11-791G16.4, ZNF84, FRMD4B, SPG11, STAG1, RP11-236F9.2, SIX3, PUM1, AASDH, DHX29,
ZC3H11A, ZNF91, SENP8, BIRC6, ATP2B1, MTCO1P15, C1QBPP1, RPS27P20, FEM1B, ATF7IP, HMGB3P6, ZBTB1, ATAD5, UBN2, PHC3, KATNBL1, ALG10B, ZNF543, TCF12, TRPC5, ZNF292, OFD1, SMC5, KRT17P7, MRPL58,
KRABD5, DDX60, RP11-570G20.1, RP11-210N13.1, RAB3IP, SECISBP2L, FNBP1L, DAAM1, DCUN1D1, AQR, SRFBP1, CRNKL1, RP11-218E15.1, TTC21B, TAB2, AIRE, AADACL4, AP5M1, CAMSAP2, REST, ADAM17, PCMTD2, TUBA5P, AP000769.1, RP4-592A1.2,
ZNF487, ZHX1, GOLM2, GU182343.1, DENND4A, PUM2, GABPA, PPP4R3A, SCAF8, ZNF611, SSR1, DCAF16, ZBTB10, KIDINS220, SKIL, TBL1XR1, RP11-211A18.2, ZNF337, PEX1, EXOC4, FAM135A, ZNF436, SOCS6, USP34, LATS1,
FRS2, ZNF808, APPL1, ZNF304, TMEM33, OR5BJ1P, CREB1, ZBTB33, ARFGEF1, EDEM3, RICTOR, ZNF268, ATRX, KRT18P12, ZNF141, ZNF595, UBR2, TLK1, FHIP2A, TTC3, ZBTB37, VEGFD, PEX13, TRIM38, PM20D1
